STAT5A (signal transducer and activator of transcription 5A)
Homo sapiens, ChEA3 tissue library, hematopoietic

Content: genes co-expressed with the factor in samples of this tissue

Co-expressed genes (300):
KRT8P48, SCN4A, RP11-757O6.6, SNX18P23, RP11-252O18.3, ZNF135, RP11-155G14.1, SNX18P26, RP3-339A18.3, MEIS3P2, DEFB110, PEX5, KRT8P36, KRT8P21, TM4SF5, LGI4, RP3-432I18.1, DDX18P6, PTGES3P2, ESYT1, EGFL7, RP1-3E10.2, RTP4, RPS8, UNC13D,
PIEZO1, LDB1, STAT5B, SPN, TRAF7, TRIM28, USP20, TTLL12, ZNF768, GRIK5, SPECC1L, ATXN2L, RPL11, CBFA2T3, AKT3, TNRC18, MTA1, MAZ, PCYT2, AC021876.4, RPL7A, PKN1, FBL, UBE2Q2P8, EEF2,
NRROS, PPP6R1, FBXL19, ARHGEF2, ZNF598, ISYNA1, HMGA1, LZTS2, CTD-2024I7.1, RPS4X, RPS12, EEF1G, KDM5C, ZNF219, FADS1, NELFB, LYL1, RCC1L, RPS2, EIF5A, GANAB, NACA, PRPF19, MBOAT7, KHSRP,
MTA2, ELK1, YBX1, DCAF15, PRRC2A, HNRNPL, NT5M, RPL37A, ILF3, RPL10A, CPXM1, RPL28, RAVER1, PTBP1, RCC2, RP11-200A13.2, KCNK5, HNRNPUL1, MLC1, GNA15, ZBTB12, RPS23, AKT1, RPS2P5, TPM3P1,
SND1, DAZAP1, YWHAG, ICAM5, JUP, PYDC1, SART1, STMN3, CAPN14, PPAN-P2RY11, RPL22, NOTCH1, DIPK1B, LRP5, PPM1F, RPL32, LSS, RPL18, RALY, SF3A2, USP5, PBX2, EIF3B, NRIP1, TELO2,
APH1A, PLXND1, TMEM164, PSMD3, RP4-657E11.10, SENP3, RPL37, HNRNPK, RP11-343C2.11, ERF, U2AF2, MTERF2, RPL14, SREBF2, PRSS57, FADS2, FKBP4, GATAD2A, FASN, RPS6, RPL6, SYNGAP1, SLC39A3, ZNF512B, FTLP8,
CLUH, CAPN1, LRFN4, RPS24, ARHGDIA, RPL27A, EIF4H, HIRA, RPL13, ALOX12B, GTF2H4, RP11-170L3.4, RPL19, MGAT4B, MSN, KCNAB2, DDX54, LRRC59, SPINDOC, CSNK1G2, ANAPC2, MCM2, TSC22D4, SCAF1, ATAD3A,
CERS2, SF3A1, CPSF7, NONO, RIN3, LSM14B, SPNS2, ZNF777, DGCR2, PRR12, HNRNPUL2-BSCL2, RPL26, RPL23AP42, DYNLL2, RAC3, RP5-862P8.2, ACTR1B, TGFB1, KLF16, UBL4A, DGKZ, ZDHHC8, EIF4G1, RAI1, RP11-1212A22.1,
NEURL4, KHDRBS1, UBTF, CLIP2, RPL12, ZBED10P, HNRNPAB, SF1, EMID1, ZDHHC20, VDAC1P1, SSRP1, ESRRA, NOP9, CHERP, FURIN, DHCR7, TUBB, RPL13A, SSBP4, CCAR2, TAGLN2, NACC1, FAM117A, CCDC106,
VARS1, HNRNPM, PPP1R26, UBA1, WDR5, BAHD1, CAPN15, TPT1, CALR, IPO4, ACTN4, ABHD16B, ENTR1, BLTP2, MACROH2A1, POM121, MAGEA12, TMEM102, SCYL1, CHPF2, MYC, HNRNPUL2, FAM78A, RPL27, FSCN1,
RING1, B3GALT6, EIF3C, PKD1P1, SNRPA, FERMT3, RBM42, CPSF1, STUB1, UPF1, STK40, GNB1, ATXN7L3, AC019097.7, TLN1, CHTF8, SCAP, SMARCD1, BTBD2, BAG6, SEPTIN5, CENPVL3, ATP1A1, DDB1, CPZ,
CIC, MADD, RPS17, GNAQ, SMG5, PLEKHM2, CANT1, GNB2, PYCR2, IDH2, AP1B1, PCSK4, CEP131, UBE2E1, RPLP2, RAB35, TIGD3, MYRF, DNM2, HCFC1, MRM1, RPL10, SLC25A3, NUCLEOLIN, RPL4
